Compound: trifluoperazine
Species: Homo sapiens
Database: DSigDB
Evidence: text mining of abstracts

Genes named with it (7):
- ATP1B1 (ATPase Na+/K+ transporting subunit beta 1): PMID 22796571, 22796571, 22234896, 22234896, 23523950
- AURKB (aurora kinase B): PMID 20823341, 24266766, 22510452, 22252501, 24211787, 22974423
- SLC25A20 (solute carrier family 25 member 20): PMID 22423588, 22234896, 23954492, 23203067, 22988760, 22323633
- GYPE (glycophorin E (MNS blood group)): PMID 24631340, 21098645, 21632963, 21632963, 21632963, 24601226
- TNFRSF13C (TNF receptor superfamily member 13C): PMID 20851282, 24241722, 21348624, 22817951, 21983455, 22678547
- KRIT1 (KRIT1 ankyrin repeat containing): PMID 24316213, 20392081, 21656570, 20544963, 22331049, 21787279
- INHCAP (inhibitor of carbonic anhydrase pseudogene): PMID 20544963, 23831300, 22952939, 20112292, 22683910
